Organism: Rattus norvegicus
Source: Reactome, Enrichment Map gene sets
Note: members projected from human orthologs

Genes (26):
Adcy3, Adcy7, Prkcd, Camkk2, Adcy8, Camk4, Adcy4, Prkar2b, Pde1b, Grk2, Adcy9, Prkcg, Prkaca, Adcy5, Adcy1, Prkca, Prkar1b, Prkar1a, Calm3, Pde1c, Adcy6, Prkar2a, Adcy2, Camkk1, Pde1a,
Prkacb

Pathway: CaM pathway
Identifier: R-RNO-111997.1
